Disease: xeroderma pigmentosum group G
Species: Rattus norvegicus
Database: Alliance of Genome Resources disease annotations
Description: A xeroderma pigmentosum that has material basis in homozygous or compound heterozygous mutation in the ERCC5 gene on chromosome 13q33.
Identifier: DOID:0110849
Synonyms: xeroderma pigmentosum, complementation group G; XP7; XPG; XPGC; XP, group G
Parent terms: is a xeroderma pigmentosum
Evidence codes: IEA electronic annotation

Associated genes (1):
- Ercc5 (ERCC excision repair 5, endonuclease): implicated via orthology, IEA based on ERCC5 (Hsa), Ercc5 (Mmu)
